microRNA set: T cell extravasation (GO:0072683)
Species: Mus musculus
Database: miEAA, GO Annotations indirect mature

microRNAs (1):
mmu-miR-124-3p
